Gene list: PMC6280139-noy024 Suppl Supplementary information.docx-1-DDR1 DDR1
Species: Homo sapiens
Database: Enrichr library Rummagene kinases
Study: PMC6280139
Set type: gene sets mined from supplementary tables of open-access papers
Resource: https://rummagene.com/

Genes (30):
- DDR2 (discoidin domain receptor tyrosine kinase 2)
- DDX3X (DEAD-box helicase 3 X-linked)
- DICER1 (dicer 1, ribonuclease III)
- DIS3L2 (DIS3 like 3'-5' exoribonuclease 2)
- DMD (dystrophin)
- DNMT3A (DNA methyltransferase 3 alpha)
- DOT1L (DOT1 like histone lysine methyltransferase)
- DPYD (dihydropyrimidine dehydrogenase)
- DSE (dermatan sulfate epimerase)
- EED (embryonic ectoderm development)
- EGFR (epidermal growth factor receptor)
- ELMO1 (engulfment and cell motility 1)
- EML4 (EMAP like 4)
- ENO1 (enolase 1)
- EP300 (EP300 lysine acetyltransferase)
- EPB41 (erythrocyte membrane protein band 4.1)
- EPCAM (epithelial cell adhesion molecule)
- EPHA2 (EPH receptor A2)
- EPHA3 (EPH receptor A3)
- EPHA5 (EPH receptor A5)
- EPHA7 (EPH receptor A7)
- EPHB1 (EPH receptor B1)
- ERBB2 (erb-b2 receptor tyrosine kinase 2)
- ERBB3 (erb-b2 receptor tyrosine kinase 3)
- ERBB4 (erb-b2 receptor tyrosine kinase 4)
- ERCC1 (ERCC excision repair 1, endonuclease non-catalytic subunit)
- ERCC2 (ERCC excision repair 2, TFIIH core complex helicase subunit)
- ERCC3 (ERCC excision repair 3, TFIIH core complex helicase subunit)
- ERCC4 (ERCC excision repair 4, endonuclease catalytic subunit)
- ERCC5 (ERCC excision repair 5, endonuclease)
